Organism: Homo sapiens
Source: ChEA3 tissue library, upper GI
Content: genes co-expressed with the factor in samples of this tissue

Co-expressed genes (300):
RP11-77O7.1, FOLR3, HNRNPA1P47, KISS1, AC010132.11, RPL7P15, RP11-290D2.5, RP11-395P16.1, DNAJC19P6, AC037459.4, H2AC9P, RP11-448N11.2, TAF6L, RP11-420K10.1, ORM2, RP1-130H16.18, RP5-1068B5.1, H2AC18, RAB4B-EGLN2, RP11-292B8.2, RP11-433P17.1, AC011933.2, RPL7L1P3, RP1-290I10.2, RPL7P13,
RTN4RL1, RP4-595K12.2, ZIC4, FBXO2, PFAS, AC092569.2, RPSAP73, AL691477.1, ACSBG2, RP11-589M4.4, WFIKKN1, CUZD1, TEF, RP4-791C19.1, PLPPR1, PRSS50, AGR2, A4GNT, TCP10L, TUSC2, RPL21P44, NCOA5, PTPA, NEK6, TMED6,
RPL23AP41, DDX10P1, RP5-878I13.1, RPL3P8, ADAMTSL2, RP11-1267H10.4, SPMAP2, RP3-340B19.2, RGS4, FOXA1, RP11-365O16.5, AC083899.3, CBS, CCDC134, RBMXP4, RPS3AP43, RPL7P18, ALOXE3, CHMP4C, MIR1199, HMGB1P11, RPL17P43, MTCP1, OLA1, FASTKD3,
SORD, CTU2, TPI1P2, RP11-188I24.1, MYRFL, CTC-518B2.8, RP4-576H24.4, SPATA3, RS1, MLF2, BTRC, SLC49A3, CPSF3, LRFN4, RPP25, EEF1B2P4, CTD-3074O7.11, RP11-45M22.4, PTGFR, ATIC, RLN1, UNC13D, DIPK1C, SNX18P7, EMID1,
AC112497.1, HIPK4, GALNT3, GOLT1A, SNTA1, MRPL12, KHSRP, DLD, NKX2-8, SNRPB, TOP1MT, ENTREP3, PCDHB4, CH17-13I23.1, PPIF, HS3ST5, AC241585.1, GLI4, MTMR8, RPL3P2, LGALS2, SLC7A8, UTP15, WNT7B, OR2W6P,
RPL15P20, AP1M2, DUX4L34, HSPA5, NACAP2, FOXP4, RPL23AP16, EIF3D, ZNF736P9Y, ABCB10P1, RGS9BP, AC004069.1, RPL23AP24, BNC1, TCP10L3, RP11-403P14.1, RP11-313I2.5, RP11-560O20.1, CAP1P2, TRIM77BP, RRS1, OR6C64P, CD2BP2, OR6C76, EEF1A1P7,
AC093162.5, MAEL, CDNF, AK6P1, NT5CP1, HOXC10, ART2P, ATXN2L, CALCA, NPM1P34, OR4D10, PTER, AC069282.6, EPCAM, TCP10L2, ZNF723, RPL23AP95, GINS1, RP11-404G16.2, RNF224, CHCHD2, MYBBP1A, SSTR5, CICP3, UBQLN1,
EIF3KP1, ARPC5L, CTSH, PNPT1P2, RNF19B, RP11-20I23.3, LDHA, ABCB10P3, HOXC13, FMO11P, PCNPP5, RP11-296P7.4, HMX1, OR6C6, CHCHD4P3, GPR107, DEFB126, SPR, GSTP1P1, PPP1R3C, FASTKD5, RP11-717K11.2, CLK3, OR4E1, TKT,
PDIA3, LOC102724560, PAX7, RPN2, CACNG7, ATP5MGP2, IFNA13, EIF5A, CTPS1, AC125238.2, STAT1, SATL1, TPI1P3, AP000281.1, MTND6P2, GMPPB, C1QL4, VDAC2P3, SLC39A4, LRCH2, GEMIN8P4, AKR1B10P1, RP11-599B13.9, FZD6, NUP188,
RP4-539M6.18, RP11-392A14.9, OAS3, MTSS2, ASS1P7, RPL7A, RPL36AP40, SPOCK2, PKM, RP11-12A20.4, RP5-1055C14.6, RPS26P28, SLC46A2, RPL27AP, SLC25A5P5, CPNE7, RP11-8J23.1, AC004951.5, SLC25A10, AJUBA, LAMA5, CBFB, FAM89A, OC90, TLX1,
RPL23AP44, HOXD11, PLAGL2, GNB2, NEK2P4, EIF4H, CHCHD4, MCM7, PFN1, SURF4, AC018463.5, VAX2, EGFR, DDAH1, SLC9A3P2, MRPS16, PPA1, MTX1LP, HOXD12, KRT74, CDC25A, RP5-961K14.1, RPL19P20, SPRR2G, CDH3,
MYBL2, CLNS1AP1, AC006539.3, CTD-2384B9.1, RP11-430C1.2, BNIP3P4, RANP1, PPIAP9, OR7C2, RP11-39C10.1, CYP2A6, WASF3, SNX18P12, ABHD17AP4, EN1, BX255923.2, RLN2, RABGEF1, ZC2HC1B, UQCRC2, RP11-5P18.10, AC018641.7, DHX9, AK3P3, RPL39P28

Transcription factor: FOXO6 (forkhead box O6)
